GO term: insulin-like growth factor receptor signaling pathway
Species: Macaca mulatta
Database: Gene Ontology annotations
Description: The series of molecular signals initiated by a ligand binding to an insulin-like growth factor receptor on the surface of a target cell, and ending with the regulation of a downstream cellular process, e.g. transcription.
Identifier: GO:0048009
Synonyms: IGF receptor signaling pathway; IGF receptor signalling pathway
Parent terms: is a cell surface receptor protein tyrosine kinase signaling pathway
Aspect: biological process
Evidence codes: IBA biological aspect of ancestor; IEA electronic annotation

Genes annotated directly (7):
- IGF1R (insulin like growth factor 1 receptor): involved in, IEA; IBA
- IGF1 (insulin like growth factor 1): involved in, IEA; IBA
- GIGYF2 (GRB10 interacting GYF protein 2): involved in, IBA; IEA
- IRS1 (insulin receptor substrate 1): involved in, IBA; IEA
- IRS4 (insulin receptor substrate 4): involved in, IBA
- IRS2 (insulin receptor substrate 2): involved in, IBA; IEA
- GIGYF1 (GRB10 interacting GYF protein 1): involved in, IBA

Genes annotated directly: involved in, IEA (14):
AKT1, GHR, GRB2, IGF2, MAP2K1, MAP2K5, MAPK1, MAPK3, PIK3CA, PIK3R1, PLCB1, RAF1, SHC1, SOS1
